Organism: Canis lupus familiaris
Source: Gene Ontology annotations
Aspect: biological process
Evidence codes: IBA biological aspect of ancestor; IEA electronic annotation

Genes annotated directly (3):
- GABARAP (GABA type A receptor-associated protein): involved in, IEA
- ARHGAP44 (Rho GTPase activating protein 44): involved in, IEA
- OGT (O-linked N-acetylglucosamine (GlcNAc) transferase): involved in, IEA

Genes annotated directly: involved in, IBA; IEA (4):
- ARHGAP17 (Rho GTPase activating protein 17)
- CADM4 (cell adhesion molecule 4)
- KBTBD6 (kelch repeat and BTB domain containing 6)
- SH3BP1 (SH3 domain binding protein 1)

Further genes annotated to more specific terms (11):
- A0A8I3NGQ0
- ARHGAP24 (Rho GTPase activating protein 24)
- CCR7 (C-C motif chemokine receptor 7)
- CRKL (CRK like proto-oncogene, adaptor protein)
- DAG1 (dystroglycan 1)
- LAMA1 (laminin subunit alpha 1)
- LRP4 (LDL receptor related protein 4)
- MUSK (muscle associated receptor tyrosine kinase)
- PIK3CB (phosphatidylinositol-4,5-bisphosphate 3-kinase catalytic subunit beta)
- PIK3CG (phosphatidylinositol-4,5-bisphosphate 3-kinase catalytic subunit gamma)
- WNT5A (Wnt family member 5A)

GO term: regulation of Rac protein signal transduction
Any process that modulates the frequency, rate or extent of Rac protein signal transduction.
Identifier: GO:0035020
Parent terms: is a regulation of small GTPase mediated signal transduction
Regulates: regulates Rac protein signal transduction
Child terms with annotated genes: negative regulation of Rac protein signal transduction (2); positive regulation of Rac protein signal transduction (10)
